DMAP1 (DNA methyltransferase 1 associated protein 1)
Homo sapiens, RegNetwork

Targets (12):
URI1, DAXX, ING1, ATM, BAX, CDKN1A, MRGBP, DNMT1, TSG101, RGS6, TOMM34, HDAC2
